Organism: Homo sapiens
Source: miEAA, KEGG mature

microRNAs (958):
hsa-miR-26a-1-3p, hsa-miR-34b-3p, hsa-miR-4692, hsa-miR-214-3p, hsa-miR-596, hsa-miR-1227-3p, hsa-miR-6883-5p, hsa-miR-5702, hsa-miR-607, hsa-miR-6786-3p, hsa-miR-4648, hsa-miR-324-5p, hsa-miR-8052, hsa-miR-4486, hsa-miR-510-5p, hsa-miR-6126, hsa-miR-644a, hsa-miR-371b-5p, hsa-miR-1266-5p, hsa-miR-4274, hsa-miR-30c-5p, hsa-miR-4710, hsa-miR-6811-5p, hsa-miR-125a-5p, hsa-miR-619-5p,
hsa-miR-1253, hsa-miR-4325, hsa-miR-641, hsa-miR-34c-5p, hsa-miR-1224-3p, hsa-miR-5003-5p, hsa-miR-3650, hsa-miR-15b-5p, hsa-miR-25-3p, hsa-miR-6835-3p, hsa-miR-362-5p, hsa-miR-92a-3p, hsa-miR-4310, hsa-miR-5692b, hsa-miR-6868-3p, hsa-miR-4538, hsa-miR-3911, hsa-miR-370-3p, hsa-miR-451b, hsa-miR-4666a-3p, hsa-miR-93-3p, hsa-miR-6879-5p, hsa-miR-3160-3p, hsa-miR-302f, hsa-miR-6753-5p,
hsa-miR-1247-3p, hsa-miR-6780a-5p, hsa-miR-449a, hsa-let-7a-3p, hsa-miR-6764-5p, hsa-miR-381-3p, hsa-miR-185-5p, hsa-miR-3614-5p, hsa-miR-4524a-5p, hsa-miR-379-5p, hsa-miR-6849-3p, hsa-miR-125a-3p, hsa-miR-136-5p, hsa-miR-338-3p, hsa-miR-548j-3p, hsa-miR-6827-5p, hsa-miR-1587, hsa-miR-6869-5p, hsa-miR-3192-5p, hsa-miR-23a-5p, hsa-miR-199a-5p, hsa-miR-6768-5p, hsa-miR-27b-5p, hsa-miR-567, hsa-miR-148a-3p,
hsa-miR-4769-5p, hsa-miR-6758-5p, hsa-miR-7106-5p, hsa-miR-1185-2-3p, hsa-miR-431-5p, hsa-miR-1255a, hsa-miR-340-5p, hsa-miR-627-3p, hsa-miR-200c-3p, hsa-miR-450b-5p, hsa-miR-423-5p, hsa-miR-5590-3p, hsa-miR-4999-5p, hsa-miR-6738-5p, hsa-miR-3127-5p, hsa-miR-6881-3p, hsa-miR-668-3p, hsa-miR-6823-3p, hsa-miR-1322, hsa-let-7d-5p, hsa-miR-365a-3p, hsa-miR-130b-5p, hsa-miR-3145-5p, hsa-miR-4789-3p, hsa-miR-3529-5p,
hsa-miR-6873-5p, hsa-miR-3978, hsa-miR-6757-3p, hsa-miR-30b-3p, hsa-miR-518a-5p, hsa-miR-485-5p, hsa-miR-6789-5p, hsa-miR-7854-3p, hsa-miR-7162-5p, hsa-miR-4761-5p, hsa-miR-634, hsa-miR-196a-3p, hsa-miR-520a-3p, hsa-let-7f-2-3p, hsa-miR-4742-3p, hsa-miR-938, hsa-miR-4524b-5p, hsa-miR-5696, hsa-miR-6747-3p, hsa-miR-1299, hsa-miR-6756-3p, hsa-miR-3154, hsa-miR-3934-3p, hsa-miR-7-5p, hsa-miR-6884-5p,
hsa-miR-16-5p, hsa-miR-5196-3p, hsa-miR-6131, hsa-miR-4715-5p, hsa-miR-3171, hsa-miR-223-3p, hsa-miR-7109-5p, hsa-miR-4478, hsa-miR-367-5p, hsa-miR-372-5p, hsa-miR-578, hsa-miR-760, hsa-miR-4760-5p, hsa-miR-6769a-3p, hsa-miR-501-5p, hsa-miR-199a-3p, hsa-miR-6828-3p, hsa-miR-548am-3p, hsa-miR-8076, hsa-miR-3120-5p, hsa-miR-1909-3p, hsa-miR-4450, hsa-miR-218-5p, hsa-miR-302e, hsa-miR-203a-3p,
hsa-miR-196a-5p, hsa-miR-4803, hsa-miR-511-3p, hsa-miR-3671, hsa-miR-297, hsa-miR-5698, hsa-miR-3160-5p, hsa-miR-3616-5p, hsa-miR-105-5p, hsa-miR-593-3p, hsa-miR-98-3p, hsa-miR-520c-3p, hsa-miR-6870-5p, hsa-miR-433-5p, hsa-miR-941, hsa-miR-34b-5p, hsa-miR-323b-3p, hsa-miR-483-3p, hsa-miR-8069, hsa-miR-1255b-5p, hsa-miR-6778-5p, hsa-miR-4644, hsa-miR-106a-5p, hsa-miR-6880-5p, hsa-miR-4735-3p,
hsa-miR-6856-5p, hsa-miR-4514, hsa-miR-23b-3p, hsa-miR-2467-3p, hsa-miR-425-3p, hsa-let-7b-3p, hsa-miR-5703, hsa-miR-320b, hsa-miR-6875-3p, hsa-miR-6842-3p, hsa-miR-6769a-5p, hsa-miR-3185, hsa-miR-6760-5p, hsa-miR-3175, hsa-miR-3130-3p, hsa-miR-520g-3p, hsa-miR-520d-3p, hsa-miR-1290, hsa-miR-4451, hsa-miR-98-5p, hsa-miR-5692a, hsa-miR-4659b-5p, hsa-miR-7158-3p, hsa-miR-302b-3p, hsa-miR-100-3p,
hsa-miR-4789-5p, hsa-miR-8068, hsa-miR-615-3p, hsa-miR-4259, hsa-miR-199b-3p, hsa-miR-9500, hsa-miR-500a-5p, hsa-miR-623, hsa-miR-491-3p, hsa-miR-527, hsa-miR-4433b-5p, hsa-miR-4448, hsa-miR-371a-3p, hsa-miR-184, hsa-miR-4755-3p, hsa-miR-4510, hsa-miR-593-5p, hsa-miR-1468-3p, hsa-miR-519d-5p, hsa-miR-4512, hsa-miR-3681-3p, hsa-miR-877-5p, hsa-miR-6731-5p, hsa-miR-654-5p, hsa-miR-516a-3p,
hsa-miR-6736-3p, hsa-miR-1179, hsa-miR-3123, hsa-miR-186-5p, hsa-miR-3924, hsa-miR-190a-3p, hsa-miR-6890-5p, hsa-miR-4714-5p, hsa-miR-181b-2-3p, hsa-miR-1306-5p, hsa-miR-6807-5p, hsa-miR-548aj-5p, hsa-miR-4446-3p, hsa-miR-3133, hsa-miR-6504-3p, hsa-miR-196b-5p, hsa-miR-30a-5p, hsa-miR-671-5p, hsa-miR-4660, hsa-miR-516b-3p, hsa-miR-1226-5p, hsa-miR-1301-3p, hsa-miR-3200-5p, hsa-miR-6872-3p, hsa-miR-1283,
hsa-miR-3120-3p, hsa-miR-6134, hsa-miR-4455, hsa-miR-329-5p, hsa-miR-4724-5p, hsa-miR-4639-5p, hsa-miR-4511, hsa-miR-874-3p, hsa-miR-548au-3p, hsa-miR-1197, hsa-miR-205-5p, hsa-miR-6791-3p, hsa-miR-4540, hsa-miR-548c-3p, hsa-miR-1208, hsa-miR-6760-3p, hsa-miR-195-5p, hsa-miR-6795-3p, hsa-miR-718, hsa-miR-6501-5p, hsa-miR-640, hsa-miR-6133, hsa-miR-6773-3p, hsa-miR-4435, hsa-miR-3180-5p,
hsa-miR-1304-3p, hsa-miR-3184-5p, hsa-miR-4673, hsa-miR-548g-5p, hsa-miR-142-3p, hsa-miR-6867-5p, hsa-miR-526b-5p, hsa-miR-215-5p, hsa-miR-6778-3p, hsa-miR-548ah-3p, hsa-miR-4469, hsa-miR-6886-3p, hsa-miR-7107-5p, hsa-miR-19a-3p, hsa-miR-3612, hsa-miR-4428, hsa-miR-4659a-3p, hsa-miR-6777-3p, hsa-miR-3199, hsa-miR-6511b-5p, hsa-miR-6879-3p, hsa-miR-212-3p, hsa-miR-4318, hsa-miR-96-5p, hsa-miR-377-3p,
hsa-miR-3663-5p, hsa-miR-3692-3p, hsa-miR-1321, hsa-miR-5047, hsa-miR-4441, hsa-miR-6818-3p, hsa-miR-597-3p, hsa-miR-4723-3p, hsa-miR-3662, hsa-miR-502-3p, hsa-miR-6820-3p, hsa-miR-7974, hsa-miR-548f-5p, hsa-miR-6074, hsa-miR-650, hsa-miR-219b-5p, hsa-miR-629-3p, hsa-miR-92a-1-5p, hsa-miR-7111-3p, hsa-miR-4768-3p, hsa-miR-3620-5p, hsa-miR-300, hsa-miR-5011-5p, hsa-miR-4659b-3p, hsa-miR-657,
hsa-miR-548x-5p, hsa-miR-520e-3p, hsa-miR-3622a-3p, hsa-miR-512-3p, hsa-miR-3187-3p, hsa-miR-6734-5p, hsa-miR-545-3p, hsa-miR-6506-5p, hsa-miR-454-5p, hsa-miR-6845-3p, hsa-miR-302d-3p, hsa-miR-4524a-3p, hsa-miR-1272, hsa-miR-1281, hsa-miR-3941, hsa-miR-4779, hsa-miR-4782-5p, hsa-miR-5010-3p, hsa-miR-3620-3p, hsa-miR-5193, hsa-miR-5571-5p, hsa-miR-4537, hsa-miR-6770-5p, hsa-miR-4707-3p, hsa-miR-29b-2-5p,
hsa-miR-655-3p, hsa-miR-3934-5p, hsa-miR-1294, hsa-miR-7110-3p, hsa-miR-455-3p, hsa-miR-653-5p, hsa-miR-23b-5p, hsa-miR-134-3p, hsa-miR-3689b-3p, hsa-miR-5007-3p, hsa-miR-3179, hsa-miR-30e-5p, hsa-miR-499b-3p, hsa-miR-3155b, hsa-miR-3943, hsa-miR-525-5p, hsa-miR-19b-3p, hsa-miR-501-3p, hsa-miR-613, hsa-miR-29a-5p, hsa-miR-4659a-5p, hsa-miR-4791, hsa-miR-4282, hsa-miR-6847-5p, hsa-miR-4756-3p,
hsa-miR-6890-3p, hsa-miR-223-5p, hsa-miR-4284, hsa-miR-6127, hsa-miR-8061, hsa-miR-335-5p, hsa-miR-182-5p, hsa-miR-2114-3p, hsa-miR-4466, hsa-miR-5692c, hsa-miR-4717-5p, hsa-miR-3652, hsa-miR-1911-3p, hsa-miR-8055, hsa-miR-3622b-5p, hsa-miR-6812-3p, hsa-miR-3646, hsa-miR-432-5p, hsa-miR-4661-3p, hsa-miR-937-5p, hsa-miR-504-3p, hsa-miR-17-3p, hsa-miR-26b-5p, hsa-miR-7156-3p, hsa-miR-6516-5p,
hsa-miR-142-5p, hsa-miR-208a-5p, hsa-let-7f-5p, hsa-miR-379-3p, hsa-miR-767-5p, hsa-miR-5787, hsa-miR-6132, hsa-miR-32-5p, hsa-miR-513b-3p, hsa-miR-582-5p, hsa-miR-328-5p, hsa-miR-5093, hsa-miR-3919, hsa-miR-573, hsa-miR-5590-5p, hsa-miR-8085, hsa-miR-204-3p, hsa-miR-1252-3p, hsa-miR-5089-3p, hsa-miR-4677-3p, hsa-miR-5699-3p, hsa-miR-6752-3p, hsa-miR-374c-3p, hsa-miR-6125, hsa-miR-367-3p,
hsa-miR-4447, hsa-miR-6824-5p, hsa-miR-4796-3p, hsa-miR-5700, hsa-miR-6829-3p, hsa-miR-376a-5p, hsa-miR-922, hsa-miR-5006-3p, hsa-miR-4716-5p, hsa-miR-1183, hsa-miR-1827, hsa-miR-3165, hsa-miR-4732-3p, hsa-miR-33b-5p, hsa-miR-6832-5p, hsa-miR-3183, hsa-miR-488-5p, hsa-miR-658, hsa-miR-3944-5p, hsa-miR-1268b, hsa-miR-5579-5p, hsa-miR-4695-5p, hsa-miR-3163, hsa-miR-6722-3p, hsa-miR-6754-5p,
hsa-miR-186-3p, hsa-miR-3197, hsa-miR-3127-3p, hsa-miR-10b-5p, hsa-miR-128-3p, hsa-miR-4674, hsa-miR-665, hsa-miR-4753-5p, hsa-miR-130b-3p, hsa-miR-4755-5p, hsa-miR-4433a-5p, hsa-miR-939-3p, hsa-miR-1276, hsa-miR-4279, hsa-miR-4709-3p, hsa-miR-1267, hsa-miR-4776-3p, hsa-miR-1252-5p, hsa-miR-2682-5p, hsa-miR-4733-3p, hsa-miR-3678-3p, hsa-miR-4729, hsa-miR-1246, hsa-miR-6878-5p, hsa-miR-2277-3p,
hsa-miR-5695, hsa-miR-374b-5p, hsa-miR-597-5p, hsa-miR-4468, hsa-miR-324-3p, hsa-miR-520f-3p, hsa-miR-3149, hsa-miR-3920, hsa-miR-5089-5p, hsa-let-7f-1-3p, hsa-miR-376a-3p, hsa-miR-2113, hsa-miR-6865-3p, hsa-miR-653-3p, hsa-miR-4714-3p, hsa-miR-558, hsa-miR-1180-5p, hsa-miR-1914-3p, hsa-miR-6499-3p, hsa-miR-410-3p, hsa-miR-6727-3p, hsa-miR-5586-3p, hsa-miR-187-3p, hsa-miR-4762-5p, hsa-miR-208b-5p,
hsa-miR-4252, hsa-miR-103a-3p, hsa-miR-6500-3p, hsa-miR-6795-5p, hsa-miR-216a-3p, hsa-miR-4741, hsa-miR-4760-3p, hsa-miR-4768-5p, hsa-miR-4721, hsa-miR-146b-5p, hsa-miR-6838-3p, hsa-miR-4781-3p, hsa-miR-377-5p, hsa-miR-4539, hsa-miR-3606-3p, hsa-miR-4723-5p, hsa-miR-1226-3p, hsa-miR-552-3p, hsa-miR-6787-3p, hsa-miR-155-3p, hsa-miR-6732-5p, hsa-miR-765, hsa-miR-122-5p, hsa-miR-676-5p, hsa-miR-4518,
hsa-miR-181b-5p, hsa-miR-4780, hsa-miR-6797-5p, hsa-miR-5688, hsa-miR-6852-5p, hsa-miR-335-3p, hsa-miR-6128, hsa-miR-6769b-5p, hsa-miR-4672, hsa-miR-4438, hsa-miR-7160-5p, hsa-miR-499a-3p, hsa-miR-192-5p, hsa-miR-548aw, hsa-miR-24-3p, hsa-miR-5690, hsa-miR-124-3p, hsa-miR-181a-5p, hsa-miR-3142, hsa-miR-4487, hsa-miR-3922-5p, hsa-miR-548x-3p, hsa-miR-1233-5p, hsa-miR-651-3p, hsa-miR-585-3p,
hsa-miR-6789-3p, hsa-miR-744-3p, hsa-miR-6799-5p, hsa-miR-1260b, hsa-miR-519d-3p, hsa-miR-4480, hsa-miR-3156-5p, hsa-miR-500b-5p, hsa-miR-25-5p, hsa-miR-767-3p, hsa-miR-484, hsa-miR-4270, hsa-miR-1913, hsa-miR-3616-3p, hsa-miR-26a-2-3p, hsa-miR-6893-3p, hsa-miR-9-5p, hsa-miR-8075, hsa-miR-339-5p, hsa-miR-1343-3p, hsa-miR-548s, hsa-miR-1976, hsa-miR-6805-5p, hsa-miR-3613-3p, hsa-miR-4635,
hsa-miR-550b-2-5p, hsa-miR-515-5p, hsa-miR-6077, hsa-miR-412-3p, hsa-miR-4684-5p, hsa-miR-6515-5p, hsa-miR-302c-3p, hsa-miR-758-3p, hsa-miR-939-5p, hsa-miR-6769b-3p, hsa-miR-187-5p, hsa-miR-5582-3p, hsa-miR-6834-5p, hsa-miR-4762-3p, hsa-miR-149-3p, hsa-miR-6809-3p, hsa-miR-636, hsa-miR-579-3p, hsa-miR-3611, hsa-miR-7114-5p, hsa-miR-3140-3p, hsa-miR-3682-5p, hsa-miR-3124-3p, hsa-miR-7855-5p, hsa-miR-661,
hsa-miR-448, hsa-miR-30d-5p, hsa-miR-342-3p, hsa-miR-532-5p, hsa-miR-592, hsa-miR-6836-5p, hsa-miR-429, hsa-miR-4642, hsa-miR-1343-5p, hsa-miR-4437, hsa-miR-6808-5p, hsa-miR-3928-3p, hsa-miR-3915, hsa-miR-588, hsa-miR-3135b, hsa-miR-4775, hsa-miR-4430, hsa-miR-3147, hsa-miR-137-3p, hsa-miR-548aj-3p, hsa-miR-605-3p, hsa-miR-660-3p, hsa-miR-365b-5p, hsa-miR-516b-5p, hsa-miR-6895-3p,
hsa-miR-6833-3p, hsa-miR-4505, hsa-miR-320a-3p, hsa-miR-7705, hsa-miR-21-5p, hsa-miR-942-5p, hsa-miR-541-5p, hsa-miR-4735-5p, hsa-miR-26a-5p, hsa-miR-5706, hsa-miR-433-3p, hsa-miR-4423-3p, hsa-miR-3658, hsa-miR-5187-5p, hsa-miR-3689c, hsa-miR-4482-5p, hsa-miR-4688, hsa-miR-1224-5p, hsa-miR-8071, hsa-miR-6873-3p, hsa-miR-532-3p, hsa-miR-6802-3p, hsa-miR-6516-3p, hsa-miR-3130-5p, hsa-miR-146a-5p,
hsa-miR-6129, hsa-miR-4316, hsa-miR-4685-3p, hsa-miR-6825-5p, hsa-miR-183-5p, hsa-miR-101-3p, hsa-miR-4718, hsa-miR-331-3p, hsa-miR-92a-2-5p, hsa-miR-4526, hsa-miR-8485, hsa-miR-4433a-3p, hsa-miR-372-3p, hsa-miR-3665, hsa-miR-7977, hsa-miR-3121-3p, hsa-miR-7161-3p, hsa-miR-505-3p, hsa-miR-548ae-3p, hsa-miR-3685, hsa-miR-4649-3p, hsa-miR-4645-5p, hsa-miR-590-3p, hsa-miR-3617-5p, hsa-miR-346,
hsa-miR-206, hsa-miR-7113-5p, hsa-miR-6826-3p, hsa-miR-6086, hsa-miR-181d-5p, hsa-miR-6851-5p, hsa-miR-3177-3p, hsa-miR-3622b-3p, hsa-miR-4675, hsa-miR-4778-5p, hsa-miR-6848-3p, hsa-miR-539-5p, hsa-miR-6780a-3p, hsa-miR-29c-3p, hsa-miR-4263, hsa-miR-432-3p, hsa-miR-548b-3p, hsa-miR-664b-3p, hsa-miR-6821-5p, hsa-miR-1915-3p, hsa-miR-632, hsa-miR-875-3p, hsa-miR-212-5p, hsa-miR-4262, hsa-miR-6780b-3p,
hsa-miR-199b-5p, hsa-miR-129-5p, hsa-miR-1250-5p, hsa-miR-6514-3p, hsa-miR-345-5p, hsa-miR-4643, hsa-miR-1277-5p, hsa-miR-148b-3p, hsa-miR-3918, hsa-miR-3190-5p, hsa-miR-6854-5p, hsa-miR-7154-5p, hsa-miR-3689d, hsa-miR-214-5p, hsa-miR-6893-5p, hsa-miR-7847-3p, hsa-miR-3929, hsa-miR-3189-3p, hsa-miR-193b-3p, hsa-miR-4756-5p, hsa-miR-4436b-3p, hsa-miR-375-3p, hsa-miR-548aq-3p, hsa-miR-6832-3p, hsa-miR-6823-5p,
hsa-miR-6843-3p, hsa-miR-329-3p, hsa-miR-1273h-5p, hsa-miR-512-5p, hsa-miR-1225-3p, hsa-miR-2276-3p, hsa-miR-361-3p, hsa-miR-584-5p, hsa-miR-4485-5p, hsa-miR-363-3p, hsa-miR-495-3p, hsa-miR-99a-5p, hsa-miR-100-5p, hsa-miR-136-3p, hsa-miR-6771-5p, hsa-miR-4328, hsa-miR-20a-5p, hsa-miR-7157-5p, hsa-miR-4656, hsa-miR-569, hsa-miR-6887-5p, hsa-miR-6734-3p, hsa-miR-505-5p, hsa-miR-10a-5p, hsa-miR-92b-3p,
hsa-miR-185-3p, hsa-miR-4715-3p, hsa-miR-5195-5p, hsa-miR-4646-3p, hsa-miR-3157-3p, hsa-miR-1261, hsa-miR-424-5p, hsa-miR-5579-3p, hsa-miR-1249-5p, hsa-miR-574-5p, hsa-miR-570-3p, hsa-miR-1296-5p, hsa-miR-520b-3p, hsa-miR-4257, hsa-miR-4650-3p, hsa-miR-181a-2-3p, hsa-miR-4793-5p, hsa-miR-520a-5p, hsa-miR-6828-5p, hsa-miR-4472, hsa-miR-6779-5p, hsa-miR-6838-5p, hsa-miR-4306, hsa-miR-4736, hsa-miR-6817-3p,
hsa-miR-526b-3p, hsa-miR-5589-5p, hsa-miR-7843-5p, hsa-miR-676-3p, hsa-miR-219b-3p, hsa-miR-6728-3p, hsa-miR-197-3p, hsa-miR-6790-3p, hsa-miR-4288, hsa-miR-7111-5p, hsa-miR-935, hsa-miR-93-5p, hsa-miR-2861, hsa-miR-5194, hsa-miR-6742-3p, hsa-miR-4423-5p, hsa-miR-17-5p, hsa-miR-494-3p, hsa-miR-503-5p, hsa-miR-188-3p, hsa-miR-181b-3p, hsa-miR-664a-3p, hsa-miR-106a-3p, hsa-miR-4493, hsa-miR-4272,
hsa-miR-302a-3p, hsa-miR-204-5p, hsa-miR-6715b-3p, hsa-miR-603, hsa-miR-1260a, hsa-miR-215-3p, hsa-miR-4670-3p, hsa-miR-3129-5p, hsa-miR-384, hsa-miR-135a-5p, hsa-miR-15a-5p, hsa-miR-6798-5p, hsa-miR-6785-5p, hsa-miR-3190-3p, hsa-miR-520h, hsa-miR-4286, hsa-miR-5004-5p, hsa-miR-33a-5p, hsa-miR-1537-5p, hsa-miR-423-3p, hsa-miR-4778-3p, hsa-miR-4753-3p, hsa-miR-1245b-5p, hsa-miR-4278, hsa-miR-4739,
hsa-miR-519e-5p, hsa-miR-1237-3p, hsa-miR-646, hsa-miR-6821-3p, hsa-miR-6735-5p, hsa-miR-6749-3p, hsa-miR-3164, hsa-miR-6885-5p, hsa-miR-150-5p, hsa-miR-7154-3p, hsa-miR-6732-3p, hsa-miR-4632-5p, hsa-miR-143-5p, hsa-miR-147a, hsa-miR-4743-3p, hsa-miR-647, hsa-miR-500b-3p, hsa-miR-323a-5p, hsa-miR-6084, hsa-miR-6804-5p, hsa-miR-497-5p, hsa-miR-6885-3p, hsa-miR-146a-3p, hsa-miR-6511a-5p, hsa-miR-4524b-3p,
hsa-miR-6840-3p, hsa-miR-4731-5p, hsa-miR-4508, hsa-miR-8087, hsa-miR-4716-3p, hsa-miR-2355-5p, hsa-miR-744-5p, hsa-miR-6079, hsa-miR-365a-5p, hsa-miR-3664-3p, hsa-miR-656-3p, hsa-miR-18a-5p, hsa-miR-411-3p, hsa-miR-203a-5p, hsa-miR-4746-3p, hsa-miR-890, hsa-miR-362-3p, hsa-miR-1228-3p, hsa-miR-541-3p, hsa-miR-200b-3p, hsa-miR-383-3p, hsa-miR-7151-5p, hsa-miR-323a-3p, hsa-miR-373-3p, hsa-miR-940,
hsa-miR-548as-3p, hsa-miR-888-3p, hsa-miR-877-3p, hsa-miR-3660, hsa-miR-411-5p, hsa-miR-3689a-3p, hsa-miR-4436b-5p, hsa-miR-4516, hsa-miR-27b-3p, hsa-miR-3667-3p, hsa-let-7b-5p, hsa-miR-539-3p, hsa-miR-590-5p, hsa-miR-548ah-5p, hsa-miR-211-5p, hsa-miR-4652-3p, hsa-miR-181c-5p, hsa-miR-6073, hsa-miR-513c-3p, hsa-miR-4287, hsa-miR-4773, hsa-miR-7853-5p, hsa-miR-4434, hsa-miR-4420, hsa-miR-374a-5p,
hsa-miR-4519, hsa-miR-4654, hsa-miR-3201, hsa-miR-374c-5p, hsa-miR-155-5p, hsa-miR-4497, hsa-miR-95-3p, hsa-miR-513a-3p, hsa-miR-1-3p, hsa-miR-6811-3p, hsa-miR-1234-3p, hsa-miR-4453, hsa-miR-4421, hsa-miR-3155a, hsa-miR-106b-5p, hsa-miR-3926, hsa-miR-3609, hsa-miR-4680-5p, hsa-miR-152-3p, hsa-miR-4633-5p, hsa-miR-376b-3p, hsa-miR-7151-3p, hsa-miR-4701-5p, hsa-miR-1248, hsa-miR-4722-3p,
hsa-miR-20b-5p, hsa-miR-8060, hsa-miR-4772-3p, hsa-miR-1910-3p, hsa-miR-548e-5p, hsa-miR-18b-5p, hsa-miR-222-3p, hsa-miR-22-3p, hsa-let-7c-5p, hsa-miR-5589-3p, hsa-miR-6891-5p, hsa-miR-6833-5p, hsa-miR-6755-5p, hsa-miR-4728-5p, hsa-miR-6130, hsa-miR-492, hsa-miR-1185-1-3p, hsa-miR-18a-3p, hsa-miR-6847-3p, hsa-miR-4668-3p, hsa-miR-4280, hsa-miR-4696, hsa-miR-7114-3p, hsa-miR-3192-3p, hsa-miR-2053,
hsa-miR-1268a, hsa-miR-6844, hsa-miR-576-5p, hsa-miR-6794-5p, hsa-miR-6783-3p, hsa-miR-449c-5p, hsa-miR-466, hsa-miR-675-5p

microRNA set: Thyroid hormone synthesis
